# Supernumerary nipples

Organism: Homo sapiens
Source: Enrichr library Rare Diseases AutoRIF ARCHS4 Predictions
Set type: genes associated with a disease
Resource: https://amp.pharm.mssm.edu/geneshot/

Genes (200):
A2M, ABCC2, ABCC6P1, ACIN1, ACSL3, ACSL4, ACSS3, ADGRG6, AFDN, AGT, AHCY, AHSG, ALDH18A1, AMBP, ANAPC1, APOA2, APOB, APOH, APOM, ARFGEF2, ASGR1, ASGR2, ASPM, ASXL1, ATAD2,
ATRN, BAZ1B, BCOR, BPIFB2, BUB1B, C2, C2orf72, C4A, C4B_2, C5, CAD, CBX2, CCDC183, CDC25A, CDK12, CFI, CHAF1A, CKAP5, CNOT1, COL27A1, CP, CRLF1, DDX11, DDX17, DDX42,
DHFR, DHRS2, DHX9, DIDO1, DQX1, DSG2, DUSP9, EIF3A, ELP1, EML4, EP400, EPB41L2, ETV4, F2, FABP1, FANCI, FGFR4, FGL1, FMO5, FRAS1, FREM1, FUS, GCN1, GLUD1, GPC3,
GSPT1, GTF3C1, HCFC1, HDLBP, HEATR1, HECTD1, HLF, HNF4A, HNRNPA3, HNRNPU, HS2ST1, HSPD1, HUWE1, IGF2BP1, IGF2R, IGFBP1, ILF3, INCENP, IPO5, IPO7, ITIH2, ITIH3, ITPR2, KDM3B, KIF11,
KNTC1, KPNB1, LARP1, LGR4, LMNB1, LMNB2, LRP5, LRPPRC, MATN3, MBNL3, MCM3, MCM4, MDN1, MLEC, MST1P2, MTOR, NCAPD2, NCAPD3, NCAPG2, NKD1, NOMO1, NOP9, NOTUM, NSD1, NSD2,
NUFIP2, NUP153, NUP205, PAICS, PANK3, PARP1, PDIA4, PDIA6, PEG3, PHKA2, PLAGL2, PLCG1, POLA1, PRKDC, PROC, PRPF8, RANBP2, RBM12, RELN, RIF1, RNF43, ROCK2, RPS6KA3, RRBP1, SEC23A,
SEMA4G, SERBP1, SERPINA11, SERPINA5, SERPINA7, SERPIND1, SERPINF2, SF3B3, SFPQ, SH3D19, SLC39A14, SMARCC1, SMC1A, SMC4, SMG1, SMLR1, SNRNP200, SNTB1, SNX5, SP1, SRCAP, SRPK1, SRRM2, TASOR2, TCF20,
TF, TICRR, TM9SF3, TM9SF4, TMEM181, TMPO, TOP2A, TOPBP1, TPR, TRIP12, TRRAP, UBA2, UBFD1, UBR4, UGGT1, UGT2B10, USP24, USP7, UTP20, UTRN, WDHD1, WNK1, WWC2, XPO1, ZCCHC3
